microRNA set: death receptor activity (GO:0005035)
Species: Mus musculus
Database: miEAA, GO Annotations indirect mature

microRNAs (6):
- mmu-miR-1968-5p
- mmu-miR-3102-5p
- mmu-miR-466d-5p
- mmu-miR-466i-5p
- mmu-miR-466k
- mmu-miR-466l-5p
